microRNA set: NuA4 histone acetyltransferase complex (GO:0035267)
Species: Homo sapiens
Database: miEAA, GO Annotations indirect mature

microRNAs (374):
hsa-miR-548h-3p hsa-miR-6866-3p hsa-miR-1179 hsa-miR-4723-5p hsa-miR-6510-3p hsa-miR-5692b hsa-miR-3154 hsa-miR-526b-3p hsa-miR-100-3p hsa-miR-1271-5p hsa-miR-4525 hsa-miR-330-3p hsa-miR-548t-5p hsa-miR-6501-3p hsa-miR-192-3p hsa-miR-766-3p hsa-miR-9-3p hsa-miR-1285-5p hsa-miR-498-5p hsa-miR-6847-5p hsa-miR-6828-5p hsa-miR-3680-3p hsa-miR-496 hsa-miR-4452 hsa-miR-4665-3p
hsa-miR-548e-3p hsa-miR-106a-5p hsa-miR-200c-3p hsa-miR-4676-5p hsa-miR-10b-5p hsa-miR-340-5p hsa-miR-4633-3p hsa-miR-1185-1-3p hsa-miR-3919 hsa-miR-331-3p hsa-miR-491-5p hsa-miR-506-3p hsa-miR-522-3p hsa-miR-1275 hsa-miR-4789-5p hsa-miR-6872-3p hsa-miR-1976 hsa-miR-652-3p hsa-miR-5692c hsa-miR-4799-3p hsa-let-7c-5p hsa-miR-599 hsa-miR-1283 hsa-miR-548ah-3p hsa-miR-3139
hsa-miR-1294 hsa-miR-8058 hsa-miR-5191 hsa-miR-4282 hsa-miR-3128 hsa-miR-129-5p hsa-miR-548am-3p hsa-miR-122-5p hsa-miR-92a-3p hsa-miR-3135b hsa-miR-1277-5p hsa-miR-382-3p hsa-miR-5011-5p hsa-miR-4454 hsa-miR-33a-5p hsa-miR-3688-3p hsa-miR-3176 hsa-miR-6132 hsa-miR-532-5p hsa-miR-744-5p hsa-miR-2467-3p hsa-miR-7515 hsa-miR-4778-5p hsa-miR-20a-5p hsa-miR-505-3p
hsa-miR-374a-5p hsa-miR-4660 hsa-miR-103a-3p hsa-let-7b-5p hsa-miR-1248 hsa-let-7e-5p hsa-miR-4698 hsa-miR-335-5p hsa-let-7f-1-3p hsa-let-7a-5p hsa-miR-944 hsa-miR-324-3p hsa-miR-5698 hsa-miR-7-2-3p hsa-miR-101-3p hsa-miR-615-3p hsa-miR-3613-3p hsa-miR-98-3p hsa-miR-320a-3p hsa-miR-124-3p hsa-miR-378a-3p hsa-miR-31-5p hsa-miR-6510-5p hsa-miR-548aa hsa-miR-4751
hsa-miR-6870-3p hsa-miR-6126 hsa-miR-3191-5p hsa-miR-148b-3p hsa-miR-6801-5p hsa-miR-548bb-3p hsa-miR-626 hsa-miR-708-5p hsa-miR-4324 hsa-miR-6776-3p hsa-miR-2110 hsa-miR-520h hsa-miR-6782-3p hsa-miR-27a-3p hsa-miR-455-3p hsa-miR-376c-3p hsa-miR-3605-5p hsa-miR-548c-3p hsa-miR-493-5p hsa-miR-6806-3p hsa-miR-7153-5p hsa-miR-1245b-3p hsa-let-7i-3p hsa-miR-92b-3p hsa-miR-5697
hsa-miR-544b hsa-miR-5047 hsa-miR-499b-3p hsa-miR-3944-5p hsa-miR-6876-3p hsa-miR-1295a hsa-miR-432-3p hsa-miR-149-5p hsa-miR-181b-5p hsa-miR-499a-3p hsa-miR-3912-3p hsa-miR-548ar-3p hsa-miR-548ac hsa-miR-548f-3p hsa-miR-324-5p hsa-miR-9-5p hsa-miR-128-3p hsa-miR-6870-5p hsa-let-7b-3p hsa-miR-1200 hsa-miR-5683 hsa-miR-4260 hsa-miR-524-3p hsa-miR-760 hsa-miR-93-3p
hsa-miR-507 hsa-miR-504-3p hsa-miR-1307-3p hsa-miR-28-5p hsa-miR-1234-3p hsa-miR-891a-3p hsa-miR-590-3p hsa-miR-5195-3p hsa-miR-3914 hsa-miR-1298-3p hsa-miR-6500-5p hsa-miR-6499-3p hsa-miR-188-5p hsa-miR-5702 hsa-miR-5000-3p hsa-miR-548n hsa-miR-4464 hsa-miR-148a-3p hsa-miR-6770-5p hsa-miR-30a-5p hsa-miR-3163 hsa-let-7f-5p hsa-miR-6868-5p hsa-miR-33b-5p hsa-miR-6822-3p
hsa-miR-6864-5p hsa-miR-493-3p hsa-miR-4725-3p hsa-miR-525-3p hsa-miR-6821-3p hsa-miR-5588-5p hsa-miR-548e-5p hsa-miR-345-5p hsa-miR-6738-3p hsa-miR-548x-3p hsa-miR-4328 hsa-miR-26a-5p hsa-miR-484 hsa-miR-557 hsa-miR-758-3p hsa-miR-3682-5p hsa-miR-4635 hsa-miR-320c hsa-miR-6844 hsa-let-7f-2-3p hsa-miR-634 hsa-miR-93-5p hsa-miR-548aj-3p hsa-miR-4477a hsa-miR-548d-3p
hsa-miR-4438 hsa-miR-145-5p hsa-miR-8084 hsa-miR-9500 hsa-miR-143-5p hsa-miR-548z hsa-miR-193b-3p hsa-miR-548ap-3p hsa-miR-3652 hsa-miR-4272 hsa-miR-4316 hsa-miR-3972 hsa-miR-7151-3p hsa-miR-138-5p hsa-miR-4289 hsa-miR-6083 hsa-miR-4668-5p hsa-miR-194-5p hsa-miR-4436a hsa-miR-4700-3p hsa-miR-20b-5p hsa-miR-92a-2-5p hsa-miR-5088-5p hsa-miR-4710 hsa-miR-8076
hsa-miR-410-3p hsa-miR-320d hsa-miR-4511 hsa-miR-24-3p hsa-miR-185-5p hsa-miR-17-5p hsa-miR-3928-5p hsa-miR-326 hsa-miR-6792-5p hsa-miR-503-5p hsa-miR-6790-3p hsa-miR-4742-3p hsa-miR-5009-5p hsa-miR-2392 hsa-miR-187-5p hsa-miR-6514-3p hsa-miR-183-3p hsa-miR-205-5p hsa-miR-548l hsa-miR-4430 hsa-miR-575 hsa-miR-548q hsa-miR-520g-3p hsa-miR-29c-3p hsa-miR-3662
hsa-miR-6507-3p hsa-miR-548j-3p hsa-miR-548a-3p hsa-miR-3179 hsa-miR-4665-5p hsa-miR-26b-5p hsa-miR-151a-3p hsa-miR-1273h-3p hsa-miR-18a-5p hsa-miR-7856-5p hsa-miR-218-5p hsa-miR-146b-5p hsa-miR-544a hsa-miR-206 hsa-miR-802 hsa-miR-200b-3p hsa-miR-182-5p hsa-let-7a-3p hsa-miR-338-3p hsa-miR-183-5p hsa-miR-146a-5p hsa-miR-8063 hsa-miR-548ae-3p hsa-miR-1229-3p hsa-miR-1185-2-3p
hsa-miR-4748 hsa-miR-548aq-3p hsa-miR-4789-3p hsa-miR-340-3p hsa-miR-429 hsa-miR-10a-5p hsa-miR-6803-5p hsa-miR-7855-5p hsa-miR-4720-5p hsa-miR-3529-3p hsa-let-7i-5p hsa-miR-767-5p hsa-miR-6787-3p hsa-miR-29a-3p hsa-miR-19b-3p hsa-miR-186-5p hsa-miR-25-3p hsa-miR-2053 hsa-miR-190a-3p hsa-miR-5692a hsa-miR-6716-5p hsa-miR-374b-5p hsa-miR-548az-3p hsa-miR-605-5p hsa-miR-5587-5p
hsa-miR-320b hsa-miR-548b-3p hsa-miR-3686 hsa-miR-421 hsa-miR-155-5p hsa-miR-7109-5p hsa-miR-302c-5p hsa-miR-3678-3p hsa-miR-6836-5p hsa-miR-5681a hsa-miR-214-5p hsa-miR-4429 hsa-miR-106b-5p hsa-miR-5572 hsa-miR-3143 hsa-miR-644a hsa-miR-6772-5p hsa-miR-3658 hsa-miR-197-3p hsa-miR-3161 hsa-miR-450b-5p hsa-miR-4450 hsa-miR-100-5p hsa-miR-5088-3p hsa-miR-4271
hsa-miR-130b-3p hsa-miR-224-3p hsa-miR-519d-3p hsa-miR-3611 hsa-miR-1303 hsa-miR-1202 hsa-miR-548az-5p hsa-miR-3126-3p hsa-miR-6811-3p hsa-miR-29b-3p hsa-miR-3194-5p hsa-miR-378a-5p hsa-miR-3973 hsa-miR-526b-5p hsa-miR-6073 hsa-miR-196a-5p hsa-miR-191-3p hsa-miR-4756-3p hsa-miR-329-5p hsa-miR-1226-3p hsa-miR-548t-3p hsa-miR-222-3p hsa-miR-6857-5p hsa-miR-4699-5p hsa-miR-19a-3p
hsa-miR-1-3p hsa-miR-96-5p hsa-miR-6780b-5p hsa-miR-7107-5p hsa-miR-6751-5p hsa-miR-216a-5p hsa-miR-127-5p hsa-miR-320e hsa-miR-5571-5p hsa-miR-937-5p hsa-miR-221-3p hsa-miR-7111-5p hsa-miR-412-3p hsa-miR-1301-3p hsa-miR-5693 hsa-miR-16-5p hsa-miR-450a-2-3p hsa-miR-4503 hsa-miR-5010-5p hsa-miR-23a-3p hsa-miR-142-3p hsa-miR-7-1-3p hsa-miR-1276 hsa-miR-676-5p
